Factor: Wdr11 (WD repeat domain 11)
Organism: Mus musculus
Source: ChIP-Atlas target genes
Method: ChIP-seq peaks within 1 kb of the transcription start site, averaged over public experiments; at most 1,000 genes are listed

Genes ranked by mean peak score (1000):
Kmt2a, Ndrg3, Drg2, Ccdc57, Snx12, Ift56, Usp30, Zfp408, Mrpl44, B4galt7, Rexo4, Ndufb3, Hycc2, Rad54l2, Dffb, Cep104, Rab33b, Dus1l, Ap1g1, Rsl24d1, Zfp523, Zfp276, Vps9d1, Supt7l, Slc4a1ap,
Ddost, Mtg1, Itgb3bp, Efcab7, Cenpu, Cpsf1, Trp53rkb, Dpp9, Mrpl21, Ighmbp2, Mrps31, Uba5, Acad11, Ndufs7, Acsf3, Dnajc11, Mrpl39, Api5, Dmap1, Smg8, Wdr70, Polr2j, Txnl4b, Dhx38, Jrk,
Smim12, Pih1d2, Nkapd1, Trp53rka, Med4, Fra10ac1, Dhx8, Med23, Pcbp2, Snrnp27, Ncbp3, Cog2, Aars2, Arl8b, Hspbp1, Rgl2, Dpy19l4, Wdr31, Sf3a3, Pex3, Brd7, Adat2, Xtbd1, Klhl20, Cdc16,
Nus1, Ube2j2, Sec13, Nomo1, Bms1, Csnk2a2, Ndufaf1, Chordc1, Cox7a2, Tab1, Zcchc4, Zfp11, Drc2, Ints10, Asmt, Tars2, Taco1, Zdhhc6, Vti1a, Slc39a13, Arhgef1, Ddx46, Mrpl30, Mitd1, Ttc4,
Fibp, Pemt, Mtres1, Dhodh, Ndufb7, Psmf1, Hspe1, Hspd1, Wdr83os, Wdr83, Commd2, Sphk2, Rpl18, Ddx18, Asb6, Tatdn3, Nsl1, Klhdc4, Mtmr6, Dennd6b, Champ1, Sfi1, Ndufa12, Stoml2, Rbm34,
Stx18, Fam133b, Edc4, Fut10, Tex261, Fam8a1, Dcaf10, Rpl29, Tchp, Abcc10, Srp19, Ndufs1, Eef1b2, Nek4, Dmxl2, Galk2, Cops2, Nip7, Cog8, Prpsap1, Tram1, 5730455P16Rik, Polr2c, Mterf4, Tent4b,
Cdiptos, Cdipt, Plekhg4, Uchl5, Ro60, Mrps18c, Helq, Krr1, Ints1, Fbxw8, Oasl1, Rpl26, Ssbp1, Wdr36, Otud7b, Ube2z, Cep135, Mettl18, BC055324, Adprs, Gng2, Polq, Rplp0, Yipf2, Timm29,
Vps51, Coa8, Bag5, Vps52, Rps18, Nme1, Sec22b, Nkd1, Ddx56, Stx16, Tbc1d7, Rps19bp1, Atg101, Mrps2, Mkrn3, Vamp1, Nol8, Cenpp, Sgk3, Golga3, Prrg2, Nosip, Gtf3c3, Mmaa, Eif2s1,
Atp6v1d, Traf6, Mtbp, Mrpl13, Mrpl1, Dcp1a, Nuf2, Bola3, Dguok, Ift38, 1700037C18Rik, Aurkaip1, Nle1, Zpbp, Psmg3, Mtmr9, Gpatch8, Kctd5, Wdr24, Rnf115, Polr3c, Chchd2, Got2, Ercc1, Vapa,
Nup54, Shcbp1, Banp, Rfx1, Parp11, 2310022B05Rik, Bbs1, Trmu, Man2c1, Cops4, Kansl3, Isy1, Etfbkmt, Evi5, Polr3b, Eef1akmt2, Acp2, Tsnax, Nkiras2, Cops8, Tomm22, Smarcd1, Rab12, Pcid2, Cul4a,
Dpp8, Hdac8, Cstf2t, Eps15, Aar2, Tmem101, Tmem68, Tgs1, Pradc1, Cct7, Trim41, Utp3, Tnpo3, Mrpl3, Mettl25, Ccdc59, Rnf185, Ndufab1, Bloc1s6, Polr1has, Polr1h, Tma16, Psph, Eif1b, Cct6a,
Ube3b, Kctd10, Ppp1r11, Ndufs3, Kbtbd4, Rint1, Fcsk, Mkrn2, Vmp1, Ptrh2, Dact3, Snrpd1, Ap3s2, Wdr11, Dnajc24, Lrriq3, Fpgt, Pgap3, Mnat1, Ttc5, Cnep1r1, Ap1ar, Csde1, Ppil3, Nif3l1,
Ccdc91, Adck1, Vps25, Nudcd3, Prpf40b, Rbm17, Eif3g, Top3b, Cfap298, Adrm1, Zscan25, Zmpste24, Map2k5, Tsen15, Zfp142, Tyw5, Maip1, Bcs1l, Snrnp200, Slc35b2, 1810024B03Rik, Syk, Rpl36, Gtf2h4, Rbm28,
Dnajc7, Ints12, Gstcd, Fam227b, Dtwd1, Rnpc3, Cstpp1, Timm10, Ndufaf7, Cebpz, Slc19a3, Brf2, Trub2, Inpp5e, Slc39a3, Gpr19, Lsg1, Ddx23, Zfp869, Lrrc59, Mrpl20, Tut1, Hemk1, Dux, Nvl,
Eif3f, Appl2, Ap3m1, Adk, Alkbh3, Rnf38, Exosc4, Stard3, Psmd6, Ankrd46, Gfm1, Btbd8, Abcg2, Wwox, Rttn, Mrpl12, Tmem242, Pigq, Mphosph10, Mcee, Fam241a, Dnttip2, Pigc, 4930558K02Rik, Herc3,
Mrpl58, Slc9a1, Metap1, Lamp1, Snrpd3, Gucd1, Cab39, Ddx55, Zfp37, Prelid3a, Gtf3c5, Glg1, Tmem144, Ythdf2, Rsbn1, Phyhipl, Prpf18, Tnrc6b, Opa1, Nploc4, Lrrc49, Limd1, Nsa2, Gfm2, Ift54,
Ccz1, Rps3a1, Letm2, Rubcn, Rrp15, Fyttd1, Spata33, Chmp1a, Cdkn2aip, Spink10, Fbxo38, Cdk5rap1, Zc3h18, Kif18b, Gosr1, Zfp959, Pgap2, Mier3, Psmg1, Tamm41, Zfp114, Nsfl1c, BC003965, 1110038F14Rik, Eif4e2,
Asap1, Rrp8, Ilk, Pard3, Elf2, 9430015G10Rik, Cnot10, Cmtr2, Mrps10, Zfp69, Zfp560, Pabpc4, Elac1, Usp31, Slc35a3, Mrpl53, Errfi1, Tmem222, Trip4, Ciz1, Agfg1, Uspl1, Fbxl21, Rab38, Ell,
Dcakd, Chd4, Sh2b1, Nup133, Det1, Nudt15, Kdm1a, Pigo, Tox3, Zfp433, Gm32687, Dstyk, Decr1, Cipc, Rnf166, Ctu2, Sdhaf3, Fam221a, Ylpm1, Rpap2, Glmn, Srp9, Rbck1, Mrps21, Lsm6,
Eif1ad, Banf1, 4930453N24Rik, Haus6, Zfp787, Snrpe, Metap1d, Erlin2, Plekha5, Ino80b, Gtf3a, Abcd4, Klhl36, Zfp362, Zfp169, Tdp2, Lrpprc, Acot13, Zfp820, Fam149b, Ecd, Ssrp1, Rwdd3, Rps17, Atosa,
Slc7a2, Edn1, Dhrs4, Zfp791, Rab23, Nr2f6, Atp5mc2, Nsmce4a, Dhx30, Ddx50, Cops9, Acot1, Ybey, Txn2, Rwdd1, Mcm3ap, Apobec1, Tmem221, Ruvbl1, Tmem169, Pecr, Arl15, Apmap, Stx1a, Palld,
Tfb2m, Cnst, Exosc6, Spg7, Crtc1, Acsl1, Zbtb5, Ppfibp1, Mettl9, Nfkbil1, Atp6v1g2, Wnt9a, Wdr41, Rexo5, Nelfb, Eri2, Ap2m1, Dcaf11, Cdc37, Sharpin, Mrpl23, Maf1, Vcl, Rnf214, Pcsk7,
Dynlt1b, Ola1, Dot1l, Ugp2, Rnf216, Map1b, Cryzl2, Bbs2, Tmem11, Slc15a4, Sdcbp, Neto2, Def8, Arl14ep, Zkscan8, Rpl7l1, Ccdc142, Vps4a, Mrps33, Tm2d2, Strbp, Adam9, Ppm1d, Ints4, Dhx33,
Rsbn1l, Rilp, Mdp1, Cdyl2, Tbc1d19, Prkcsh, Klhdc2, Egln1, Odad3, Ccdc88c, Cacna1a, Sar1b, Prag1, Ankrd13c, Nudt7, Atp5mf, Zcwpw2, Ptpn21, Azi2, Trmt10a, Rtel1, Neo1, Mttp, Zfp268, Rpgrip1l,
Fto, Septin2, Hdlbp, Gpbp1, Myd88, Fyco1, Cetn3, Tbrg1, Nek1, Itgb1, Nr1d2, Gins3, Dync1li2, Cfap97, Appl1, Rnf170, Psma5, Hook3, Dok4, Slc27a1, Skp2, Pdcd6ip, Lmbrd2, Kcnj4, Clptm1l,
Zfp981, Tmem128, Slc36a1, Nudt5, Nek11, Cdc123, Aste1, Zfp445, Ppp1r27, Mtf1, Mcrip1, Gins4, Gcsh, Stk38l, Zfp1006, Vps36, Ggact, Ankrd40, Abhd18, Tmem115, Gtf2h3, Eif2b1, Trdmt1, Fancd2, Emc3,
Bmp1, Tspan33, Plekhm3, Pfdn5, Katnal1, Bspry, Arhgef19, Acer2, Gtse1, Elmod2, Cap1, Alyref2, Tmem177, Smim8, Sfxn5, Camsap2, Wdr25, Wars1, Rab8a, Klhdc10, Gtpbp4, Sugct, Rxylt1, Nop16, Mplkip,
Micu3, Hmgxb4, Higd2a, Wdr93, Pex11a, Ipo8, Galnt11, Zhx2, Tep1, Hjurp, Gng12, A730008H23Rik, Zfp319, Usb1, Rsph3b, Fam193b, Cbr4, Atp7b, Alg11, Zbtb49, Lyar, Mfsd8, Exd1, Chp1, Srms,
Slc39a6, Mtif2, Hip1r, Fndc11, Elp2, Anapc11, Alyref, Adat1, Acaa1a, Zfand6, Mpp7, Itpripl1, Cdc42bpa, Usp5, Med17, Mrnip, Dynlt2a2, Dynlt2a3, Acaa1b, Tmem50a, Clcn7, Vac14, Otud4, Dph7, Tcte3,
Slc31a2, Mrpl48, Zfp119a, Vps45, Tmem170b, Cyth2, Tut7, Rictor, Ccar2, Atxn7l2, Aen, Leprotl1, G2e3, Zfp770, Ywhab, Yeats2, Scyl1, Rps20, Rps15, Dhcr7, Spout1, Man2a2, Tmem258, Them6, Gtf2h2,
Fen1, Clasp2, Zfand4, Ufsp2, Tnip2, Strip1, Neu3, Cyp4f17, Atp6v0d1, Alad, Acbd6, Cfap96, Zfp868, Zfp623, Pdhx, Gmeb2, Apip, Med20, Mcoln1, Gm20517, Clpb, Bysl, Xpo4, Shoc2, Gjb2,
Dmxl1, Dgat1, Cnih3, Bbip1, Sugp2, Fam98b, Ergic3, Ercc5, Cdk2ap1, Armc6, Ank2, 6430550D23Rik, Txndc9, Pom121, Neurl4, Eif5b, Cdkl5, 2810408A11Rik, Tmem41b, Invs, Erp44, Arl5a, Mknk1, Mier2, Gpat4,
Crbn, Zfp469, Tsga10, Trpm7, Idh1, Ca12, Acbd5, Nkain1, Rbsn, Prrc2a, Exo5, Dctn6, Arhgef11, Slc33a1, Ppp4r4, Mthfd2, Bfar, Tulp4, Slc45a3, Ndufc2, Crot, Cep350, Pigm, Mrps35, Tmem184c,
Terf2, Otud3, Ermard, Cmtm4, Zfp41, Taf5, Slc9a5, Slc25a15, Ppip5k2, Hgsnat, Gin1, Fhod1, Cryl1, Camta1, Zfp212, Psma8, Zfpl1, Vps41, Scoc, Rgl1, Pskh1, Cdca5, Zmat1, Mtmr11, Lemd3,
Zfp658, Sirt1, Gse1, Zfp738, Prodh, Nup214, Mis18bp1, Nckipsd, Nadsyn1, Erc2, Ermardl2, Trrap, Ptpdc1, Hdhd5, Ca7, Zscan12, Ube2g2, Slc25a42, Polr1b, Zfp709, Ranbp2, Gpr157, Cpped1, Bean1, Zfp982,
Prickle4, Lcor, H2-L, H2-D1, Frs3, Cux1, Cutc, Ctnnal1, Cox15, 2310057M21Rik, Cdc50a, Synrg, Sec61a2, Pou6f1, Ogfr, Mrps34, Eme2, Drc8, Srrt, Pofut1, Plagl2, Nmnat1, Nat8f4, Lzic, Hif1an,
Fam161a, Epc1, Tnpo2, Rrm2b, Psmb2, Palb2, Ikzf1, Ifngr2, Dctn5, S1pr1, Lonp2, Dnph1, Coprs, Zfp26, Per3, Med6, Celsr2, Tpp2, Rcbtb1, Noc4l, Gfod2, Ddx51, Ccdc90b, Ankle1, Triobp,
Sos2, Ndrg4, Mettl17, Ermardl1, Dnttip1, Dcp1b, Usp8, Spata1, Naxd, Gng5, Mims2, Cotl1, Mtor, Lats2, Cd109, Bag6, Amacr, Zcchc9, Trip11, Fuca2, Cdk11b, Suclg1, Rhou, Arhgef7, Pyroxd1,
Dhrs7b, Csgalnact2, Zfp696, Zscan26, Hsd17b7, Cdk5rap2, Zfp945, Usp53, Trmt9b, Ska1, Marchf8, Telo2, Rtkn2, Prex1, Ppih, Plekhg1, Mob4, Liph, Hsdl1, Hormad2, Dnaaf1, Ccsap, Klf11, Katnb1, Qtman,
Chchd6, Zfp956, Pomgnt2, Ogfrl1, Mafk, Heatr6, Gorasp2, Echdc3, Camsap3, Wasf3, Tdp1, Naa35, Fam89a, Efcab11, Asb7, Tmem167b, Prpf4b, Pigu, Ndufaf3, Dhrs13, Smpd3, Sirt3, Psmd13, Pcm1, Zfp963
